# ZNF407 (zinc finger protein 407)

Organism: Homo sapiens
Source: ChEA3 tissue library, lung
Content: genes co-expressed with the factor in samples of this tissue

Co-expressed genes (300):
ATRX SETX ALMS1 ANKRD36B ANKRD36 VPS13B ATAD2B KMT2C CENPC RAPGEF6 ZNF451 SMG1P1 ZNF460 BDP1 CEP350 ERCC6L2 ATM SMG1P3 SPG11 UBR1 BIRC6 MKLN1 ZNF292 BLTP1 NCOR1
BRWD1 HERC1 HELZ BAZ2B ATR XRN1 NOTCH2NLA PHIP MYCBP2 ZNF782 CHD9 THADA ZBED6 FRYL MGA ANKRD12 SMCHD1 ZNF236 MON2 VPS13C BTAF1 SCAF8 RP11-274B21.1 SYNRG AKAP9
LNPEP TTC21B JMJD1C MYSM1 MDM4 RIF1 ASH1L SON USP34 SETD2 PHF3 TNRC6B ATF7IP TUT7 RANBP2 BPTF TUT4 CPLANE1 GPR52 PCNX1 KDM5A STAG1 EXOC4 UBR4 RP11-1023L17.1
ZNF678 CHD6 SCAPER SPICE1 SMG1 DMXL1 LTN1 KIAA0825 GDAP2 SCAF11 ASXL2 PSMD10P1 COG5 TAS2R18P PCM1 ZNF800 RNF169 UTRN UBR2 KANSL1 CNTRL TMEM14EP GPATCH2L PDS5B CLASP1
NIPBL CEP128 UBR3 NBEAL1 RC3H1 GCC2 TRPM7 RICTOR LRIG2 ERCC6 EVC2 LYST DMTF1 ZNF254 PHC3 MDN1 ITPR2 USP45 SHPRH LCOR PRR14L LRRC37A4P ARID1B RTTN GOLGB1
TAS2R30 PHF20L1 DOP1A INVS ZNF644 KMT2A DIS3L2 PIKFYVE EPC1 LATS1 VCPIP1 ZNF81 SRBD1 GPR22 SPDYE16 EMSY SP3 INO80D SMG1P4 RASA2 SNX13 CHD2 HIVEP1 TRAPPC8 LRBA
CEP192 POMK ZBTB37 CCNT2 NF1 VPS13D PIBF1 TNKS MTR WAPL ZNF708 DEPDC5 RP11-157K17.5 FNBP4 NSD1 TULP4 AAK1 USP15 CH17-472G23.4 TET2 PPP1R12A RALGAPB NIN LRCH3 MBD5
RP11-1264N5.1 WDFY3 VPS13A AC092881.1 FAM120B SLC4A7 PBRM1 SP4 CEP295 DENND1B THOC2 CLASP2 EXOC2 DIAPH2 N4BP2L2 RP11-474L11.5 ZNF207 KDM4C TTN SUPT20H ATG2B NPIPB4 HECTD4 ATXN1 TAS2R64P
CDK13 INTS6 CCDC66 ULK4 ANKHD1 MCM9 ZNF141 KRT18P31 ANKRD17 AGO3 CEP290 EXOC6B RP11-829H16.5 ZNF107 MAPK6P3 FNIP1 PIK3C3 RNGTT SYNE1 EDRF1 RESF1 FAM13B PRDM2 NCOA2 CTC-250P20.1
APC PRRC2C UBN2 AP000769.1 MED13 SZT2 DNAH14 TBCK RBM12B MACF1 WRN ANKRD44 YTHDC2 RP11-160A9.3 DIDO1 FBXW7 PRSS48 NKTR ZZZ3 DST RANBP17 REV3L RNF213 CRYBG3 ELK4
RP11-420A21.1 SENP6 ZFC3H1 PTPN4 INPP4A ERC1 ITSN2 KAT6B ZNF248 NRSN1 TRANK1 SLC60A2 AC159540.14 HEATR5B ANKAR SMG1P5 NBPF19 REV1 GVINP1 FAM193A FANCC MTRNR2L1 MTND2P2 HMBOX1 ACAP2
LRRTM2 MTRNR2L11 MSH3 DICER1 RAB11FIP1P1 RBM15 CBX5P1 AFG2A PFN1P2 AP004290.1 GCFC2 CAPN7 RP11-188C12.2 ANKRD26 TPR ZMYM2 CWF19L2 NFAT5 ZNF507 PATJ DDHD1 ZNF91 DENND4A ZNF441 MLLT10
